# chondrocranium cartilage

Organism: Danio rerio
Source: Alliance of Genome Resources curated wild-type expression
Aspect: zebrafish anatomy

Cartilage that is part of the chondrocranium.

Genes expressed here (8):
- col11a2 (collagen, type XI, alpha 2): (Hatching:Long-pec, RNA in situ) PMID:19210963
- dlx2a (distal-less homeobox 2a): (Pharyngula:Prim-5, RNA in situ) PMID:18430553
- gata3 (GATA binding protein 3): (Pharyngula:Prim-15, RNA in situ) PMID:23720234
- matn1 (matrilin 1): (Larval:Protruding-mouth, immunohistochemistry) PMID:24293366
- sec23a (Sec23 homolog A, coat complex II component): (Hatching:Long-pec, RNA in situ) PMID:16980979; (Larval:Protruding-mouth, RNA in situ) PMID:16980979
- sox9a (SRY-box transcription factor 9a): (Pharyngula:Prim-5, RNA in situ) PMID:18430553
- sox9b (SRY-box transcription factor 9b): (Pharyngula:Prim-5, RNA in situ) PMID:18430553
- wwtr1 (WW domain containing transcription regulator 1): (Larval:Day 4, RNA in situ) PMID:26478012

Further genes annotated to more specific terms (74):
- acana (aggrecan a)
- atoh8 (atonal bHLH transcription factor 8)
- bhlhe41 (basic helix-loop-helix family, member e41)
- bmper (BMP binding endothelial regulator)
- cacnb4b (calcium voltage-gated channel auxiliary subunit beta 4b)
- ccn2a (cellular communication network factor 2a)
- ccn2b (cellular communication network factor 2b)
- churc1 (churchill domain containing 1)
- cnmd (chondromodulin)
- col10a1a (collagen, type X, alpha 1a)
- col11a1a (collagen, type XI, alpha 1a)
- col11a1b (collagen, type XI, alpha 1b)
- col1a2 (collagen, type I, alpha 2)
- col2a1a (collagen, type II, alpha 1a)
- col5a1 (collagen type V alpha 1 chain)
- col9a2 (collagen type IX alpha 2 chain)
- creb3l2 (cAMP responsive element binding protein 3 like 2)
- ctsk (cathepsin K)
- cyp26b1 (cytochrome P450 family 26 subfamily B member 1)
- dact1 (dishevelled binding antagonist of beta catenin 1)
- dcn (decorin)
- ddr2a (discoidin domain receptor tyrosine kinase 2a)
- ddr2b (discoidin domain receptor tyrosine kinase 2b)
- dnmt3ab (DNA methyltransferase 3 alpha b)
- dre-mir-183 (microRNA 183)
- emilin1b (elastin microfibril interfacer 1b)
- enpp2 (ectonucleotide pyrophosphatase/phosphodiesterase 2)
- epyc (epiphycan)
- fam20b (FAM20B glycosaminoglycan xylosylkinase)
- fgfr3 (fibroblast growth factor receptor 3)
- foxc1b (forkhead box C1b)
- foxe1 (forkhead box E1)
- gdf5 (growth differentiation factor 5)
- gsc (goosecoid)
- hdac4 (histone deacetylase 4)
- hspa12b (heat shock protein family A (Hsp70) member 12B)
- ids (iduronate 2-sulfatase)
- ihha (Indian hedgehog signaling molecule a)
- ihhb (Indian hedgehog signaling molecule b)
- irf6 (interferon regulatory factor 6)
- jun (Jun proto-oncogene, AP-1 transcription factor subunit)
- kdm6a (lysine demethylase 6A)
- loxl3b (lysyl oxidase like 3b)
- mgp (matrix Gla protein)
- mir140 (microRNA 140)
- mir27a (microRNA 27a)
- nog3 (noggin 3)
- pcna (proliferating cell nuclear antigen)
- pds5b (PDS5 cohesin associated factor B)
- plxnb2a.1 (plexin b2a, tandem duplicate 1)
- ptch2 (patched 2)
- rad21a (RAD21 cohesin complex component a)
- rspo2 (R-spondin 2)
- rspo3 (R-spondin 3)
- runx2a (RUNX family transcription factor 2a)
- runx2b (RUNX family transcription factor 2b)
- satb2 (SATB homeobox 2)
- six1b (SIX homeobox 1b)
- slc5a12 (solute carrier family 5 member 12)
- slc5a8l (solute carrier family 5 member 8, like)
- smc1al (structural maintenance of chromosomes 1A, like)
- smc3 (structural maintenance of chromosomes 3)
- sox10 (SRY-box transcription factor 10)
- st3gal4 (ST3 beta-galactoside alpha-2,3-sialyltransferase 4)
- tgds (TDP-glucose 4,6-dehydratase)
- tgfb3 (transforming growth factor, beta 3)
- ucmaa (upper zone of growth plate and cartilage matrix associated a)
- ucmab (upper zone of growth plate and cartilage matrix associated b)
- uxs1 (UDP-glucuronate decarboxylase 1)
- wnt5b (wingless-type MMTV integration site family, member 5b)
- wnt9a (wingless-type MMTV integration site family, member 9A)
- xylt1 (xylosyltransferase I)
- zfhx3b (zinc finger homeobox 3b)
- zfhx4 (zinc finger homeobox 4)

Identifier: ZFA:0001461
Synonyms: neurocranium cartilage
Parent terms: is a cranial cartilage; part of chondrocranium
Child terms with annotated genes: neurocranial trabecula (34); ethmoid cartilage (50); parachordal cartilage (18); basal plate cartilage (1); auditory capsule (7); epiphyseal bar (1); occipital arch cartilage (1); taenia marginalis anterior (1); trabecula cranii (16)
